Organism: Homo sapiens
Source: Rat Genome Database disease ontology annotations
Evidence codes: IAGP association of genotype and phenotype

Genes annotated directly (2):
- EXT2 (exostosin glycosyltransferase 2): IAGP from ClinVar PMID:25741868
- EXT1 (exostosin glycosyltransferase 1): IAGP from ClinVar; IAGP from OMIM; IAGP from ClinVar PMID:10639137; 6 more

Disease: Multiple Exostoses Type I
Multiple hereditary exostoses (EXT) is an autosomal dominant disorder characterized by multiple projections of bone capped by cartilage, most numerous in the metaphyses of long bones, but also occurring on the diaphyses of long bones. Flat bones, vertebrae, and the ribs may also be affected, but the skull is usually not involved. Deformity of the legs, forearms (resembling Madelung deformity), and hands is frequent. Multiple exostoses type I (EXT1) is caused by heterozygous mutation in the gene encoding exostosin-1 (EXT1) on chromosome 8q24. (OMIM)
Identifier: DOID:9003050
Synonyms: EXOSTOSES, MULTIPLE, TYPE 1; EXT; EXT1; hereditary multiple exostoses 1
Parent terms: is a hereditary multiple exostoses
